GO term: extracellular vesicle
Species: Saccharomyces cerevisiae S288C
Database: Gene Ontology annotations
Description: Any vesicle that is part of the extracellular region.
Identifier: GO:1903561
Parent terms: is a vesicle; is a extracellular membrane-bounded organelle
Aspect: cellular component
Evidence codes: IDA direct assay

Genes annotated directly (2):
- BRO1 (Bro1p): is active in, IDA (existence starts and ends during response to heat) PMID:38711329
- SSA2 (Hsp70 family chaperone SSA2): is active in, IDA (existence starts and ends during response to heat) PMID:38711329
